Organism: Homo sapiens
Source: Enrichr library lncHUB lncRNA Co-Expression
Set type: genes whose expression correlates most with the named gene across public RNA-seq samples
Resource: https://amp.pharm.mssm.edu/lnchub/

Genes (100):
SLC38A8, ARHGEF40, AVPI1, FBXL7, TBXA2R, TMEM255B, SH3BP5, ADGRL4, SEMA6B, PI4K2A, GRAMD1B, GYG2, UCN2, GYPC, ITGB1BP1, ACOT7, RAB38, TP53TG3B, KCNK3, MCAM, DIPK2B, CREM, C8orf58, PDE2A, EHD2,
TAFA4, ITPRIP, SLC45A2, MOCOS, AOC3, RDH8, NR5A1, QPCT, VGF, GNG11, ESR2, CCL14, SPEM3, EMP3, TP53TG3C, WFDC1, SH2D2A, LDB2, ASB4, ABCD1, VAT1, BIN3, FAM110D, EN2, PRKACA,
FAM89A, JAZF1, CCM2L, PAEP, C2CD2, GPR3, SLAMF9, PRKAR2B, LIPE, GOLGA7B, TRPV2, FDX1, TP53TG3E, ANO4, MYCT1, MC1R, PRDM7, KLHDC8B, MCOLN1, PARVB, MAD1L1, CDK2, PELO, CD300LG, ROBO4,
CYP21A2, NRBF2, CCDC69, MRGPRX4, MFSD12, PSEN2, AFAP1L1, RAET1G, ARHGEF15, IHO1, SCARB1, CLMP, WHRN, CCN3, MGAT5B, GSTO1, MAMSTR, PMEL, LONP1, STC1, TYR, FDXR, CRTAP, RASIP1, PLBD2

Gene list: LINC01537
